Organism: Drosophila melanogaster
Source: ChIP-Atlas target genes
Method: ChIP-seq peaks within 1 kb of the transcription start site, averaged over public experiments; at most 1,000 genes are listed

Genes ranked by mean peak score (1000):
zpg, yrt, unc-4, toc, timeout, tau, opa, nxf4, nub, mEFTs, lbe, inc, grn, grh, gnu, caup, cad, bgm, bark, Tpst, Taf1, Sox21b, Snp, Set2, Scm,
RpS10a, Rexo5, QIL1, PpD6, L, Np, NHP2, N, Mpcp2, IM18, H15, Etf-QO, Eh, Eglp1, Dr, Dis3, Dhc36C, Dh44, DIP-iota, Claspin, Cks30A, CG9902, CG9344, CG9171, CG9018,
CG7881, CG7692, CG6479, Rrp5, CG5674, CG46311, CG4612, CG44403, CG43246, CG43209, CG4293, CG42810, CG42560, CG42559, CG3626, CG34345, CG34342, CG34308, CG34253, CG3407, CG3251, CG31909, CG30286, CG1998, CG17855,
CG16964, CG15650, CG14795, CG13891, CG13501, CG13430, CG13306, CG13192, CG11964, CG10357, CG10332, CG10254, Brca2, BORCS7, Appl, Actbeta, ACXD, spag, Pde11, Drp1, DnaJ-60, Cyp6a16, CG5510, CG42568, CG42354,
CG42340, CG3918, CG3009, CG15160, Actn3, AMPdeam, Tpi, sgll, Sgs3, CG33272, CG2993, CG18011, CG14903, lobo, htt, cpo, abd-A, Ltn1, CG9300, CG5767, CG34005, oc, l(3)80Fj, CG31759, CG12986,
htk, ems, btd, Vm32E, RpL37A, Polr1H, Cdk2, CG33453, sowah, Gbeta76C, CG8765, CG32301, CG1607, CG33217, kkv, SKIP, Ptx1, Ptpmeg2, Mur11Da, Mgat1, CG43308, CG1354, CG1172, CG11608, CG11444,
CG32473, E5, tej, c12.2, c12.1, Pldn, Hml, CG5359, CG42814, CG42813, CG42711, CG14135, lute, CG33299, Nf1, Gycbeta100B, CSN3, CG11456, side-II, PolI, CG5758, CG43367, CG31928, nrv2, mib1,
PolA1, PolA2, CG31064, Rubicon, CG8675, CG17683, blot, CG3040, Dfd, CG32117, CG12520, mTTF, fs(1)N, betaCOP, Prosalpha5, Pp1-Y1, Kebab, Dbp73D, DAAM, CG33502, CG32857, CG32500, Nipped-A, mid, Phb2,
pan, lds, Wdr62, CG10445, ss, OXA1L, CG43693, CG43658, Fas1, Ccdc114, pk, MFS16, CG34203, CG9628, Uch-L5, Jarid2, CG34462, CG33626, CG30050, Spf30, CG12391, oaf, Slh, Mfe2, VhaM9.7-c,
Teh2, CG42662, CG8927, Mat1, CG7785, CG7546, CG32647, lab, inv, vig, CG9630, cyst, toy, mRpL11, HtrA2, CG10600, apolpp, Zyx, Tep3, Tep2, Cdc6, CG3631, CG3860, CG14561, otp,
CSN7, lbl, Sec24CD, CG14314, PpV, ND-AGGG, Mul1, CG6254, Adsl, stmA, Mfap1, Duba, CG42832, Epg5, RabGGTa, Glo1, CycB3, ome, krimp, CG43121, CG15708, CG14414, wg, CG17712, CG17648,
Syn2, SP, SerT, PIG-Z, CG45069, Acsf2, borr, Sbf, G9a, CG3038, tant, Rpt6R, Jon65Ai, CG3703, CG13088, TRAM, MED4, CG43181, Pgant1, CG46302, CG40439, CG34054, grnd, CG10283, eIF3d1,
GILT2, dpr18, Fancm, CG12395, CheB93a, Argk2, Socs16D, PDZ-GEF, Lim1, salr, GstD11, disco-r, stc, CG5532, CG11300, CG15279, robo1, pall, TBC1D5, TwdlG, Sox102F, Rnf146, CG12702, Syngr, Cbl,
CG30484, PhKgamma, CG31957, Alg9, Letm1, Ir60b, aux, CG31516, CG10038, atms, NFAT, CG44088, CG2691, Alg-2, Rtf1, OstDelta, CG14488, beta-PheRS, Fancd2, Shab, CG15517, CG15515, lectin-28C, JMJD4, CG14535,
CG10177, Smg6, ATPsynB, Spn28Db, Mgtor, Eaf, CG8611, scramb1, dve, RpL30, Abd-B, Septin4, CG4678, xit, Nf-YC, eyg, Wnk, CG5886, CG14545, CG1907, CG8861, sgg, CaMKII, CG34299, CG11929,
CG11737, CG31373, CG31278, tzn, Hrs, CG3698, pyd, CG6574, dmpd, Ipp, FRG1, CG6023, CG10936, Pex1, Optix, tty, fliI, Plp, Or71a, Eph, CG14657, NLaz, bsf, Ntf-2r, Mnn1,
Poxm, Caf1-180, CG2656, CG14610, Fign, CG8837, Uck, CG34290, prd1, Scr, HisCl1, maca, xmas, baz, ND-B14.7, CG14252, Atox1, Ku80, CG7506, CG4269, eIF4B, CG11360, Prim2, Or67b, Cyp40,
MFS3, CG4627, AQP, Ilp5, bs, Picot, Sin1, CG17385, d4, CG18528, dre4, heph, Tango9, CG2003, loaf, spir, Sil1, CG17883, bcd, Pka-R1, CG3618, trbd, dmt, Or9a, Neb-cGP,
tank, CG12194, l(3)psg2, Poc1, Cog8, CG7457, sdt, orb, Pp1alpha-96A, Cdc16, side-VII, Pnn, CG6726, CG17110, Syt14, CG9795, BubR1, Ilk, Trmt112, Shrm, Lamtor1, CG14183, WRNexo, Nup43, Tim17b,
Boh2, Vps11, FAM21, CG11180, casp, CG8401, CG11398, shtd, gus, CG6299, CG6294, FBXO11, CG31809, Sse, MBD-R2, CG7707, Afg3l2, Tsc1, GatB, ClpP, CtsL4, CG8834, CG8520, Rca1, CG7509,
CG18808, cmb, mago, Tmtc3, Pgant4, Hr3, CG46321, CG14990, primo-2, primo-1, Argp, CG41128, Nf-YB, CG40045, CG10462, jagn, CG2082, kn, Spt3, DCAF12, Caf1-105, CG2017, CG11777, Ccdc85, p24-1,
PlexB, CG8613, CG5455, Prip, Cdc5, CG1233, cnc, Set8, Crz, CG3225, LanB2, bi, HnRNP-K, CG5877, raskol, CG8173, Tak1, osp, lt, unc, Rab26, Pc, CG15445, retn, Cpr47Ee,
TM9SF4, CG4282, CG30096, smash, alph, Spt20, CG31041, chn, CG11030, Sf3b2, EndoB, Cap-G, CG17219, CG13326, CG15025, CG4839, CG2875, CG11263, AstA-R1, Osbp, CG30428, Doc2, Ptp99A, CG14635, CG43072,
dachs, CheA29a, AdoR, mew, CG31810, CG15742, mRpS11, Ns1, CG9801, Nasp, eIF4G1, TfIIEalpha, CG13689, CG11906, ND-13A, Msp300, pain, CG6418, Blos4, twit, Ziz, Obp28a, mfr, dlp, Tsp66E,
RecQ5, Lcp3, Lcp2, svp, ppk8, DIP-alpha, CG4853, Vps16A, TrpRS, HDAC6, E(var)3-9, CycA, CG9114, CG11975, Eip78C, cos, chm, Dhx15, CG34033, CG1648, CG30022, Pi3K68D, Hacl, eIF4E6, Vps13D,
CG1951, CG10973, RhoU, Naxe, wuho, Top3beta, CG33281, msl-3, l(2)k09022, fipi, Parp1, CG3294, BBS1, Drgx, Zdhhc8, LysRS, Hecw, BCL7-like, CG14985, CG31457, Edg84A, ND-20, Nubpl, su(w[a]), Bet5,
Mtl, CG5611, fray, CG7694, mfas, Rad23, CG30020, vvl, Bub1, Nin, Art4, ash1, Taf6, pug, pdm3, Marcal1, Jon25Bi, CG46459, CG14683, Phs, Brr2, goe, Nhe3, CG10516, l(3)mbn,
Lcp65Ag3, CG6729, CG33230, CG13926, ABCB7, CG1965, CG1105, CG3358, PolrMT, Proc-R, Galk, CG5068, CG14339, Rbpn-5, CG34396, put, mtrm, Oseg1, His4r, Exo70, Tmhs, Aprt, Khc-73, CG30471, ninaG,
Sptz, CG10418, CG31793, trh, CG8768, Dbp80, CG7650, rho-6, Rad60, EloA, CG13912, RNaseZ, CG3548, CG12909, ATPsynF, Ets96B, CG5805, CG31098, brv3, Pi4KIIIalpha, CG40191, CG1628, Sirt7, Prx3, Pms2,
CG7326, Dora, wap, Usp2, CG3748, CG13284, Roc2, Buffy, CASK, tkv, MFS17, yps, Vta1, CG7970, lmgB, lmgA, CG17834, Tsp42Ef, Tsen15, Gprk1, CG10561, Nct, CG7006, MICU1, Git,
Elp2, Dph1, kel, HisRS, CG6470, Bx, Irk3, polybromo, ana, CG8197, Mtmr6, CG12219, RhoBTB, Ide, CG7408, CG9068, CG7755, CG34265, CG8405, CG30001, tey, Acsx1R, Acsx2, hpo, Snx1,
CG15120, RpL14, Nelf-E, CG15531, CG5555, myd, alien, Try29F, CG18661, fidipidine, csul, wcy, CG4949, CG3430, CG13775, disco, GstZ1, yuri, Rpt5, RanBP3, Npc2b, vtd, Sos, CG16888, noc,
mRpL48, CG17660, Mvd, Aatf, RhoGAP100F, FeCH, Rlip, unc-104, Sod2, Rbfox1, CG14186, CG12075, Fuca, CG11714, IRSp53, CG14143, RpL38, Cdc27, l(3)80Fg, esc, MED7, MED25, Ino80, Hs6st, Cap-H2,
Aptx, SP1173, Nuf2, rod, pygo, daw, Zip71B, Strump, su(Hw), ScpX, Polr2I, CG6878, BckdhB, CG17597, smg, bol, Dhpr, CG5087, Lrp4, Idh, CycD, CG15563, obe, Tsp, Trissin,
Acsx1L, CG30059, gig, WASp, CG43737, CG17562, CG15715, CG12783, CG10340, CG10139, CG13248, sll, VhaAC39-1, Tsp42Ea, CG6325, CG30159, Snx16, CG4984, CG4975, IntS8, CG15767, tok, mtgo, CG13630, Pomp,
kin17, CstF50, CG11563, plx, Rab23, Spc105R, CG44001, CG44000, CG33995, CG31650, rib, CG42714, CG2260, BG642312, sxc, Vps51, mus301, Setx, ec, RpS30, AdipoR, Golgin245, Cht2, CG8001, viaf,
vap, CG12698, zetaCOP, eIF2Balpha, Vps13B, CG13032, Vps53, Psf2, CG8306, CG6607, mRpS30, Paf-AHalpha, Nipsnap, CG14085, Aldh7A1, CG33632, Lkb1, CG9588, ey, mirr, Reph, IleRS-m, apt, Usp7, RpL22,
CG30184, asp, Nup188, CG17065, CG13148, TppII, Tcs3, ND-MWFE, Golgin104, pod1, C3G, yellow-h, CG31999, Ubr1, CG9799, fln, blp, Nca, HIPP1, CG7646, CG5478, CG3634, nonA-l, CG4496, tacc,
gudu, CG5149, mRpL13, Wee1, CG10602, Nrg, nuf, Orc2, Kots, Orc3, FLASH, CG34315, tgo, mbo, Yeti, GABPI, Arp2, glu, ChLD3, COX4, ASPP, tw, UbcE2M, ORY, Dhps,
CG8064, CG3894, CG14312, CG12848, pll, alpha-Est3, alpha-Est2, TfIIA-L, HemK1, CG4610, Ack-like, btz, Trc8, ALiX, CG42663, Phm, Pask, CAP, chrb, tmod, Sema2a, Ero1L, CG6959, CG11426, Wdr59

Factor: DnaJ-1 (DnaJ-like-1)
